# DIMT1

Organism: Homo sapiens
Source: miEAA, miRTarBase mature

microRNAs (5):
hsa-miR-192-5p hsa-miR-215-5p hsa-miR-484 hsa-miR-210-3p hsa-miR-101-3p
